Set: Spinal stenosis
Species: Homo sapiens
Database: Enrichr library Jensen DISEASES
Set type: genes associated with a disease
Resource: http://diseases.jensenlab.org/

Genes (12):
- BMP7 (bone morphogenetic protein 7)
- CALCA (calcitonin related polypeptide alpha)
- COL6A1 (collagen type VI alpha 1 chain)
- COL9A2 (collagen type IX alpha 2 chain)
- FKBP3 (FKBP prolyl isomerase 3)
- FTH1 (ferritin heavy chain 1)
- IDS (iduronate 2-sulfatase)
- IVD (isovaleryl-CoA dehydrogenase)
- KLK8 (kallikrein related peptidase 8)
- RPL34 (ribosomal protein L34)
- TMTC1 (transmembrane O-mannosyltransferase targeting cadherins 1)
- TRIM68 (tripartite motif containing 68)
